Transcription factor: NR2C2 (nuclear receptor subfamily 2 group C member 2)
Species: Homo sapiens
Database: ChEA3 tissue library, retina
Content: genes co-expressed with the factor in samples of this tissue

Co-expressed genes (300):
TRIM33, UBR5, NSD3, NKTR, TUT4, NIPBL, WDR27, EMSY, MED13L, UBXN7, CREB1, DMTF1, NAA16, CCNT2, MLLT10, SREK1, RBBP4, CNTRL, STAG3, TNKS, FAM184A, NBPF12, CCDC88A, EPC2, YTHDC2,
ZNF84, RBM33, UBN2, SF3B1, CXXC4, MON2, DCAF16, MARCHF6, PGAP1, ADGRL2, NSUN6, CPSF6, SENP7, C2CD5, ATF7IP, FAM117B, RCOR3, SFPQ, PUM1, MAGI1, MSL2, GTF2I, RP3-403A15.5, MTF2, SECISBP2,
GRIP1, ZFP62, KMT5B, BACH2, CREBZF, HNRNPH1, PHF20L1, RFX3, MAPK8, ZBTB40, KLHL23, MATR3, RBM12B, KIAA1958, TRIM24, PHIP, PNISR, PURG, FUBP1, U2SURP, AGAP4, PTBP2, DPY19L2, AGO4, PDE7A,
CRACD, RNPC3, C9orf72, TTC21B, ATM, PAPOLG, N4BP2, FNBP4, USP42, CROCCP3, TOP2B, PAN3, SNAPC3, CNOT2, KIDINS220, CHD7, ADGRB3, ZBTB10, PCF11, PBRM1, PTPRD, C2orf68, THSD7A, HECTD2, TIA1,
GLCCI1, TRMT13, OGA, CCDC14, HNRNPU, EML4, RBM5, ZNF117, ZNF662, HP1BP3, RNF144A, ZMYM2, TMTC2, POGZ, MASP2, KANSL3, CSRNP3, NSD1, ZNF704, ZKSCAN1, NRCAM, ANKRD10, PTPRO, NCAM1, SRGAP3,
TTLL7, TTC14, CELF1, VASH2, ZNF250, ZSCAN23, LRP6, INO80D, WDR19, NR2C1, TSC1, BCLAF1, SETD5, POU2F1, KIAA0408, CDH12P2, ZNF608, ZNF789, YEATS2, LCOR, FUT9, PMS1, ZNF655, MED23, STOX2,
DHX36, NWD2, CNOT6, SRSF12, INTS8, PCGF3, CHD1, PPIEL, MEIS1, TRIM71, SLCO5A1, CLASP2, ZNF292, BICD1, SLC25A27, KDM5A, GPM6A, LGR4, ZNF197, PLPPR1, BHLHE22, PHF14, PTPRZ1, TRDMT1, RP11-295P9.13,
PBX1, SORCS1, SMARCAD1, CASD1, LATS1, SLC4A8, PUM2, ZNF318, TSTD2, CLK1, CCT6A3P, ZNF605, CEP290, ZNF248, SRSF10, MAP3K7, SEMA6A, PRDM10, MTERF2, NHLRC3, REV1, SP3, ZNF767P, ZNF589, DHX9,
SNRPGP10, TRIM52, SNRNP200, LRRTM2, ZC3H11A, RASGEF1B, TCERG1, GPATCH2L, TET3, UBXN2B, SPAST, ZKSCAN7, ACVR2B, PDS5B, PRP4K, CELSR3, GSK3B, FAM184B, ARHGEF26, DENND11, DACH1, TFDP2, ERV3-1, KLF12, ZNF354C,
WDR48, BTAF1, ANAPC4, ZNF852, GTF2IP1, STRIP1, FBXO11, SSBP2, TRMT10B, KMT2E, LCORL, RIMBP2, CEP170, GTF2IRD2B, SOX4, GRIA2, UHRF2, ILDR2, ARHGAP21, MYB, ZNF454, GRIK2, DCP1A, KALRN, ZBTB37,
MOB3B, PSPC1, RSF1, ZNF140, NUDT3, AKT3, RSRC2, LSM11, PLEKHA8, ZSWIM5, FAM76B, MACROH2A1, ZNF638, P2RY1, YTHDC1, EZH2, VPS8, ADAM22, DPY19L2P1, RORB, RGS17, SCN3A, SOX2, IGSF9B, PAX6,
ZNF300, PDIK1L, FAM13B, WASH5P, RP4-777O23.3, SUPT20H, HNRNPDL, JAKMIP2, ZNF678, WDFY3, EFCAB7, ARMC8, MARCKS, HIP1, NAA40, NHLRC2, MPPED2, LRRN3, MED28, CCDC39, HECTD4, TMEM161B, PPWD1, MARCHF8, CAMK4
